Set: Impossible syndrome
Species: Homo sapiens
Database: Enrichr library Rare Diseases AutoRIF Gene Lists
Set type: genes associated with a disease
Resource: https://amp.pharm.mssm.edu/geneshot/

Genes (221):
REN, STS, HBA1, HLA-DRB1, CAD, PIGF, ALK, TCOF1, DCT, BAD, TTPA, RHO, CNTNAP2, BRCA1, MCC, ARC, AMN, LBP, HLA-A, CAST, TCF3, PLN, MPG, MTFMT, BLMH,
OSCAR, COL6A2, PTS, HBD, STAR, ATR, RAN, PER3, RYR2, NRXN1, EDAR, JAK2, HSPG2, ACE2, SHBG, ITCH, CALCA, ACVR1, RHCG, EFS, GPAT2, COIL, HP, DAXX, TGFBR1,
RELN, GHRH, UBC, FLT1, CXCL10, ERG, CXCL8, TGFBR2, TLR4, CCR5, BCR, FSHR, TNFSF11, POMC, SST, KIT, MIA, CTNNA2, CD40, FBN1, TRIM5, PEX12, ANG, AVPR2, NTM,
AQP4, NMS, PML, VIP, CRP, CIC, AFP, ADAMTS5, HLA-DQA1, INF2, PAM, APC, ACD, SELL, LYST, PRNP, CXCL9, RTN4, TRH, RHOA, NF1, F9, CLCF1, ATM, TLR2,
ADM, POLE, TEF, FOXL2, TANK, ADAMTS13, DRD4, WNT3A, DST, MYD88, CCL7, C7, C3, CEACAM5, SSB, CD68, AAAS, RYR3, MPO, TYR, KL, MSN, PTER, DGCR8, KY,
SCT, MOS, PRKN, CLCNKB, AVP, GAN, MEN1, CD34, MTOR, MECP2, CRH, BRCA2, ASL, PTEN, SARS1, PDGFRA, CCL5, DRD2, UPF3B, MED12, CXCR4, BOLL, RIDA, CAPS, CRLF1,
FAS, F8, CNN3, GIP, BLM, RYR1, ATRX, MRC1, G6PD, SLA, C5, COL1A2, PMM2, NODAL, DPT, CD4, PYY, PFAS, GLI3, CSK, PGD, KCNH6, CCL2, ABO, OAT,
MPI, PVR, CHAT, FGF2, HLA-B, NRL, KCNH2, NANOG, NSF, AIP, CD14, GLRA1, HPN, COL1A1, CD163, MBP, PIP, C6, FIP1L1, FES, PALM, RIOX2, ZDHHC9, CA2, AQP1,
SCD, HLA-DQB1, ABR, NAGLU, CHIA, GABRE, SKI, LARS1, FAU, SMARCA2, PRL, MAL, ACE, TGFB1, TNF, ZNF804A, POU5F1, MARCO, HAL, TLR5, FMR1
